regulation of intestinal lipid absorption
Macaca mulatta, Gene Ontology annotations

Any process that modulates the frequency, rate or extent of intestinal lipid absorption.

Identifier: GO:1904729
Parent terms: is a regulation of intestinal absorption
Regulates: regulates intestinal lipid absorption
Child terms with annotated genes: regulation of intestinal cholesterol absorption (5); negative regulation of intestinal lipid absorption (2); positive regulation of intestinal lipid absorption (3)
Aspect: biological process
Evidence codes: IEA electronic annotation

Genes annotated directly (3):
- F6Z8S4: involved in, IEA
- CLDN15 (claudin 15): involved in, IEA
- ENPP7 (ectonucleotide pyrophosphatase/phosphodiesterase 7): involved in, IEA

Further genes annotated to more specific terms (4):
ABCG8 LPCAT3 SOAT2 ABCG5
